Relations of Homo sapiens DSC1 in MSigDB transcription factor motif sets, through Pathway Commons

DSC1 has its expression controlled by CEBPB; FOXA1; GFI1; MAZ; RXRB.